Organism: Macaca mulatta
Source: Gene Ontology annotations
Aspect: biological process
Evidence codes: IBA biological aspect of ancestor; IEA electronic annotation

Genes annotated directly (6):
- APOH (apolipoprotein H): involved in, IEA
- F8 (coagulation factor VIII): involved in, IBA
- GP1BA (glycoprotein Ib platelet subunit alpha): involved in, IBA
- GP1BB (glycoprotein Ib platelet subunit beta): involved in, IEA
- GP5 (glycoprotein V platelet): involved in, IBA; IEA
- GP9 (glycoprotein IX platelet): involved in, IEA

GO term: blood coagulation, intrinsic pathway
A protein activation cascade that initiates blood coagulation, triggered when Factor XII, prekallikrein (PK) and high-molecular-weight kininogen  (HK) assemble on a suitable surface or polymer. This results in the reciprocal activation of factor XII to Factor XIIa by kallikrein, and PK to kallikrein by Factor XIIa. The resulting generation of Factor XIIa activates Factor XI to Factor XIa, which then converts Factor IX to Factor IXa. Factor IXa converts Factor X to Xa. Factor Xa then initiates the common pathway.
Identifier: GO:0007597
Synonyms: initiation of blood coagulation cascade, contact activation system; initiation of blood coagulation cascade, contact pathway
Parent terms: is a protein activation cascade; part of blood coagulation, fibrin clot formation
